miR-34a (microRNA 34a)
Homo sapiens, LncTarD

Negatively regulated targets (1):
- HOTAIR (HOX transcript antisense RNA): Prostate cancer, sponge, cell proliferation(+);cell migration(+);cell invasion(+);apoptosis process(-);cell cycle(+) ; PMID 23936419
